tentorium cerebelli
Mus musculus, Alliance of Genome Resources curated wild-type expression

Identifier: EMAPA:18210
Parent terms: part of hindbrain dura mater
Aspect: anatomical structure

Genes expressed here (1):
- Zfp354c (zinc finger protein 354C): (TS24, immunohistochemistry) PMID:12070276
